Relations of Homo sapiens IGHV3OR15-7 in curated interaction databases, through Pathway Commons

IGHV3OR15-7 interacts with COPS6 (BioGRID) [PMID 21145461]; CUL1 (BioGRID) [PMID 21145461]; CUL2 (BioGRID) [PMID 21145461]; CUL3 (BioGRID) [PMID 21145461]; CUL4A (BioGRID) [PMID 21145461]; CUL4B (BioGRID) [PMID 21145461]; CUL5 (BioGRID) [PMID 21145461]; DCUN1D1 (BioGRID) [PMID 21145461]; NEDD8 (BioGRID) [PMID 21145461].